Organism: Macaca mulatta
Source: Gene Ontology annotations
Aspect: biological process
Evidence codes: IBA biological aspect of ancestor; IEA electronic annotation

Genes annotated directly (2):
- FOXO3 (forkhead box O3): involved in, IBA; IEA
- ULK1 (unc-51 like autophagy activating kinase 1): involved in, IBA; IEA

Genes annotated directly: involved in, IEA (11):
CHEK2, DDIT3, FOXK1, FOXK2, GCGR, PAGE4, PDK4, TBC1D5, TRIM32, YARS1, ZFP36

Genes annotated directly: involved in, IBA (7):
- PCK2 (phosphoenolpyruvate carboxykinase 2, mitochondrial)
- HCRT (hypocretin neuropeptide precursor)
- PCK1 (phosphoenolpyruvate carboxykinase 1)
- ULK2 (unc-51 like autophagy activating kinase 2)
- BCAS3 (BCAS3 microtubule associated cell migration factor)
- ULK3 (unc-51 like kinase 3)
- GIP (gastric inhibitory polypeptide)

Further genes annotated to more specific terms (133):
ALB, ASNS, ATF2, ATF3, ATF4, ATG14, ATG5, ATG7, AXIN1, BECN1, BECN2, BMPR2, CARTPT, CDKN1A, CLEC16A, DELE1, EIF2AK1, EIF2AK2, EIF2AK3, EIF2AK4, EIF2S1, F6Y253, F7C0Z6, F7HI62, FLCN,
FNIP1, FOXO1, GABARAP, GABARAPL1, GABARAPL2, GAS2L1, GBA1, GCN1, GPR155, HFE, HNRNPA1, HSPA5, IFI16, INHBB, ITFG2, JMY, KAT5, KICS2, KLF10, KPTN, KRT20, LAMP2, LARP1, LARS1, LOC702827,
LOC711440, LOC712661, LRRK2, MAP1LC3A, MAP1LC3B, MAP1LC3C, MAP3K5, MAPK1, MAPK3, MAPK8, MCU, MICU1, MIOS, MTMR3, MTOR, MYBBP1A, NFE2L2, NPRL2, NPRL3, NUAK2, NUPR2, PAK1, PAK2, PAK4, PAK5,
PAK6, PCSK9, PEX2, PIK3C3, PIK3R4, PLIN3, PPARA, PRKAA1, PRKAA2, PRKAG1, PRKAG2, PRKAG3, PRKD1, PSENEN, RIPOR1, RNF152, RNF167, RPTOR, RRAGA, RRAGB, RRAGC, RRAGD, RRP8, SAMTOR, SAR1A,
SAR1B, SESN1, SESN2, SESN3, SFRP1, SH3GLB1, SIRT1, SMDT1, SREBF1, SREBF2, STK11, STK24, STK26, SUV39H1, SZT2, TBC1D7, TBL2, TFEB, TSC1, TSC2, TTC5, VPS41, WDR24, WDR45, WDR59,
WIPI1, WIPI2, YME1L1, YWHAG, YWHAH, YWHAZ, ZC3H12A, ZFYVE1

GO term: response to starvation
Any process that results in a change in state or activity of a cell or an organism (in terms of movement, secretion, enzyme production, gene expression, etc.) as a result of a starvation stimulus, deprivation of nourishment.
Identifier: GO:0042594
Parent terms: is a response to stress; is a response to nutrient levels
Child terms with annotated genes: cellular response to starvation (131); response to metal ion starvation (3); response to amino acid starvation (46)
